Set: abnormal vertebral ossification
Species: Homo sapiens
Database: Harmonizome dataset HPO Gene-Disease Associations
Description: An abnormality of the formation and mineralization of one or more vertebrae. (Human Phenotype Ontology, HP_0100569)
Link: http://compbio.charite.de/hpoweb/showterm?id=HP:0100569
Set type: phenotype
Association: gene-phenotype associations by mapping disease genes to disease phenotypes
Measurement: association by data aggregation

Genes (17):
- ALPL (alkaline phosphatase, biomineralization associated)
- B3GALT6 (beta-1,3-galactosyltransferase 6)
- BMPER (BMP binding endothelial regulator)
- COL2A1 (collagen type II alpha 1 chain)
- FLNB (filamin B)
- HSPG2 (heparan sulfate proteoglycan 2)
- INPPL1 (inositol polyphosphate phosphatase like 1)
- LBR (lamin B receptor)
- LFNG (LFNG O-fucosylpeptide 3-beta-N-acetylglucosaminyltransferase)
- NKX3-2 (NK3 homeobox 2)
- RMRP (RNA component of mitochondrial RNA processing endoribonuclease)
- RNU4ATAC (RNA, U4atac small nuclear)
- SLC26A2 (solute carrier family 26 member 2)
- SOX9 (SRY-box transcription factor 9)
- TRIP11 (thyroid hormone receptor interactor 11)
- TRPV4 (transient receptor potential cation channel subfamily V member 4)
- WNT3 (Wnt family member 3)
